Organism: Homo sapiens
Source: ChEA3 tissue library, all tissues
Content: genes co-expressed with the factor in samples of this tissue

Co-expressed genes (300):
TMEM266, COPS7A, ZNF382, ZNF676, ZNF90, CDKAL1, C2orf92, ZNF99, ZNF793, LYRM4, ABHD12B, ZBTB8B, RP11-307A17.2, TCF23, MORN3, CMB9-22P13.1, RP11-1099M24.7, HCAR1, KRI1, FAAP24, TMEM213, NPFFR1, CFAP92, ZIK1P1, MCF2L2,
ZNF713, TSLIG3C, OLA1P3, TMIGD2, ZNF101, USHBP1, ZNF850, E2F3P2, ACVR2B, ZBTB8A, ZNF714, CNR2, CTC-281F24.3, RPL17P50, AC016712.1, MTND5P12, RP5-1000K24.2, ZNF728, DOCK8-AS1, ZNF674, AC005251.3, SLC25A16, ZNF726, ZNF738, KB-1980E6.2,
CFAP97D1, ZNF347, CLN8, C1orf167, RP11-346I3.2, ZNF321P, KCNA7, HSBP1, RP11-791G16.2, AC156455.2, TRIML2, PDE6A, CTC-543D15.1, FAM221A, RP11-15G8.1, CEACAM22P, ZNF729, ZNF626, F2RL3, MPV17L, ADAMTSL3, PAAF1, KCNG4, TSLIG1, C4orf36,
RP11-809N15.3, IARS2P1, PGBD4, AP006285.1, AP006285.2, CCDC169, FAM124A, AC025335.1, MAP2K6, TMEM116, AC012454.4, P2RX5-TAX1BP3, ZNF554, OPRD1, RPL37AP1, CATSPERG, SEC14L6, SAG, GSTT4, YWHAQP5, ZNF665, AP4S1, ARHGAP19-SLIT1, TRIM73, CEP43,
CTD-2521M24.4, PPP5D1P, LRRC36, CRX, HERC2P8, ATP1A4, PKD1L2, CA5A, ROMO1, C2orf81, DZANK1, AP003068.18, ANKRD18CP, HINFP, MGAT4C, GEMIN6, HERC2P5, ZNF814, FAM228B, CCDC150, ZNF891, CABP4, ZNF486, LRRC37A5P, TET1,
CDKL5, LRRC74B, AC019181.3, ZNF557, LAMTOR5, MTFMT, HTN1, PCDHGA8, WDR17, TMEM105, AC073065.3, TERB1, CCDC30, GLB1L3, EFCAB11, ADGRD2, DMAC2L, ZNF8, BCAS4, IZUMO2, GTF2IP7, CRPPA, ASPA, ZNF483, KIR3DX1,
PCDHB1, TAF8, ZNF681, GTF2IRD2, FBXO48, SLC36A2, MTND4P30, ZNF716, ACOXL, SLC19A4P, RP11-347C12.3, GNRHR2, RPS4XP22, CCNB3P1, TRIM72, DDX25, TRMT10B, EXD1, SLC9A4, C9orf85, SKA1, SUZ12P1, LRCH3, ZNG1F, ZNF829,
MRPL42, CEP112, GPALPP1, ZNG1E, UBL5, PLIN5, CASP16P, NANOG, RP11-646I6.3, AC110926.4, MYCBPAP, ZNF70, AL365202.1, RPS6KA5, POLN, RIC3, RP11-254B13.4, SNRPGP14, ZNF774, CLLU1, ZNF568, GOLGA2P2Y, RP11-77H9.1, C17orf75, RNFT2,
SLC26A8, ZNF506, ZNF788P, NBR2, ZC3H8, RP11-2I17.1, SPIRE2, AC004953.1, RP11-804M7.1, ADAM29, XPNPEP3, SLC60A2, ZNF442, GIPR, INO80C, AC010287.1, DAND5, PCDHA4, MED19, IDO2, AL354828.2, RGS9, ZKSCAN3, FOXL2NB, SPRYD4,
PCDH11X, ARHGAP28, RAD51D, ZNF273, NCMAP, NUGGC, PCDHB13, SCLY, DHODH, NDUFA3, KCNE4, PDE4C, POT1, TMPRSS12, SLC27A5, RPGRIP1L, ZNF26, RILPL1, DCDC1, RHD, CSMD3, NIPAL3, RP11-153M7.3, GPLD1, ZNF419,
NVL, XKR5, CENPK, ELOCP33, STPG1, ZNF675, OPA3, AGMAT, MPLKIP, ZNF556, CCDC122, MARVELD3, LRRC37A9P, ZNF283, C15orf40, FBXO27, CYP3A43, FAM227A, KCNMB1, SLC14A2, RP11-12A20.4, ZNF462, CRYBB2P1, VWA5B1, ZNF587,
ZNF527, C12orf60, ZBTB25, CROCCP3, RP11-362F19.2, RPL24P8, STRC, PRSS27, PAICSP4, AC091493.1, PIF1, ASB3, ZNF320, SLC1A6, CYB5R5, CABYR, NDUFA12, ZNF90P3, RP11-34P1.1, PLEKHA5, ZNF599, ZNF257, GSG1, RP11-648O15.1, RP11-229P13.2

Transcription factor: ZNF208 (zinc finger protein 208)
